# Effector CD4+ T cell, Lung, HPV-driven malignancy

Organism: Mus musculus
Source: CellMarker 2.0
Tissue: Lung
Condition: HPV-driven malignancy

Marker genes (2):
- Cd3e (CD3 antigen, epsilon polypeptide): reported as CD3; experiment (PMID 30770349)
- Cd4 (CD4 antigen): experiment (PMID 30770349)

Cell Ontology: CL:0001044
Papers: ATR inhibition potentiates the radiation induced inflammatory tumor microenvironment. Clinical cancer research : an official journal of the American Association for 2019 (PMID 30770349)
